decreased circulating C-peptide level
Rattus norvegicus, Rat Genome Database, Mammalian Phenotype annotations

a reduction in the amount of the C-peptide in the blood

Identifier: MP:0031513
Synonyms: decreased blood C-peptide level; reduced circulating C-peptide level
Parent terms: is a decreased circulating protein level; is a abnormal circulating C-peptide level

Genes whose perturbation gives this phenotype (1):
- Gja8 (gap junction protein, alpha 8): PMID:27871290
